Organism: Homo sapiens
Source: miEAA, miRTarBase mature

microRNAs (20):
- hsa-miR-122-5p
- hsa-miR-1304-3p
- hsa-miR-143-5p
- hsa-miR-215-3p
- hsa-miR-3135b
- hsa-miR-3652
- hsa-miR-4430
- hsa-miR-4634
- hsa-miR-4695-3p
- hsa-miR-500b-3p
- hsa-miR-504-3p
- hsa-miR-5693
- hsa-miR-5698
- hsa-miR-6499-3p
- hsa-miR-6736-3p
- hsa-miR-6773-3p
- hsa-miR-6787-3p
- hsa-miR-6812-3p
- hsa-miR-6879-3p
- hsa-miR-6890-3p

microRNA set: POM121L7P
